RNA polymerase I core promoter sequence-specific DNA binding
Arabidopsis thaliana, Gene Ontology annotations

Binding to a regulatory region composed of the transcription start site and binding sites for transcription factors of the RNA polymerase I transcription machinery. This site is often referred to as the CORE element. In mammalian cells, the CORE element functions in conjunction with the Upstream Control Element (UCE), while in fungi, protozoa, and plants, the CORE element functions without a UCE.

Identifier: GO:0001164
Synonyms: RNA polymerase I CORE element sequence-specific DNA binding
Parent terms: is a core promoter sequence-specific DNA binding; is a RNA polymerase I transcription regulatory region sequence-specific DNA binding
Aspect: molecular function
Evidence codes: IBA biological aspect of ancestor; IEA electronic annotation; ISS sequence or structural similarity

Genes annotated directly (3):
- MEE12 (maternal effect embryo arrest 12): enables, IEA; ISS; IBA
- AT1G42615 (TATA box-binding protein associated factor RNA polymerase I subunit B): enables, IEA
- AT3G18310 (TATA box-binding protein associated factor RNA polymerase I subunit C): enables, IBA
